Organism: Homo sapiens
Source: Harmonizome dataset TargetScan Predicted Nonconserved microRNA Targets
Set type: microRNA
Association: target gene-microRNA associations predicted using nonconserved miRNA seed sequences
Measurement: association by computational motif search

Genes (188):
UBA3, MDFIC, LSMEM1, ZNF555, IL15, CBY1, DCPH1, KRTAP26-1, CPPED1, DIAPH3, SEC23B, C12orf75, KCNJ10, RBM4, C2orf15, TRIM23, ALDH3A2, SHLD2, TMEM236, ZSWIM2, METTL4, ABCB5, CDKL2, STN1, SLC6A4,
WRN, SERBP1, SNRPE, TFB1M, CMYA5, GDA, KSR2, TARS3, FANCA, CSF1, HHEX, ZNF449, SHISA4, G0S2, C1S, RET, SLC39A12, PBOV1, RBBP8, C7, DSG1, NMUR2, MASTL, ZNF684, CXCL6,
POP7, PTGER2, CLUL1, SRPX, PRR13, NKAPD1, GLYATL1, HSD17B11, KRT76, PCDHB4, GABRR1, ZNF559-ZNF177, SLC25A27, WTAP, ARHGAP21, COX8C, CCDC34, UBC, TSEN34, PTH, FAM53A, ZNF177, SRPRB, KRT23, MFF,
BTAF1, LCORL, ATP6V1C1, PDK1, BDH1, CERCAM, UBR7, KRTAP2-3, RBM25, SAP18, RPL36A, RAB30, SLC16A10, VPS37A, STEAP4, RDH11, CTSK, FMR1, FKBP5, PLSCR4, SNX31, PIGM, GPR65, UGT2B10, CTAGE9,
ABCC5, TSHR, PSEN1, PIGS, MMP10, ANXA4, NALF1, MATN3, ATP12A, CTAGE4, CASP8, WDR33, CARF, RAG1, CTAGE6, SLAIN1, ZNF74, RPS6KA5, CREG2, R3HDM1, NRG4, RAD51B, ABCB7, FBXL5, MDM4,
ATP6V0E1, LHCGR, VSIG10, ANGEL2, GNPTAB, ZNF250, ZNF853, TYW1B, DAD1, SYT6, GABRA1, TUBGCP5, TYW1, DENND1B, BCO1, DUT, AIG1, MPP7, NPFFR2, AGL, SOD2, SLC13A1, GUCY1A1, GADD45A, ZNF567,
PARP1, PDE3B, LIG4, ZNF614, PDLIM2, TCIM, MOG, MMP13, CCDC137, CNTNAP3, MRRF, IRF8, UBQLN1, CNTNAP3B, ESR1, GZMK, TMOD2, MCHR1, CCN3, IER5L, NIBAN3, CCL1, SCN9A, APRG1, PDZD11,
KCTD16, STIM2, MAGEB2, EIF5A2, RUFY2, DEPDC1, WDFY4, SLC8A1, TCF4, HARS1, SLC46A1, ATF7, WEE1

Set: hsa-miR-130b
Link: http://www.targetscan.org/cgi-bin/targetscan/vert_70/targetscan.cgi?mirg=hsa-miR-130b
